# Prader Willi and Angelman syndrome

Organism: Homo sapiens
Source: Harmonizome dataset WikiPathways Pathways 2024
Set type: pathway
Association: protein-pathway associations from curated pathways
Measurement: association by literature curation

Genes (102):
GNRH1 NUP98 NDN FEZ2 NIPA2 CYFIP1 NUP54 MDM2 MSX1 EIF4E AHCTF1 UBE3A FMR1 TYR DLX5 POM121 GABRR2 GOLGA6L2 SNURF PCSK1 CCND2 OCA2 LHB GHRH GABRG2
FSHB NHLH2 NUP214 RNF8 SEC13 NUP210 AAAS RB1 RAE1 SNRPN NUP155 BBS4 POMC NUP93 PCM1 GABRA5 CCND1 NIPA1 MKRN3 HERC2 GABRR3 MDM4 ATP10A NUP37 CDKN2B
CDK4 TUBGCP2 TUBGCP4 KISS1 OXT NUP88 NUP160 MAGEL2 NPAP1 NUP43 GABRR1 NUP62 GABRD TUBGCP6 UBE2N NGF NUP133 NDC1 CGA NUP205 GOLGA8S CDKN2C TPR NUP42 GABRG1
TUBGCP3 CDK6 RANBP2 NUP107 NUP58 PRKCZ TP53 NUP35 GHRL NUP50 BDNF CDKN2A E2F1 NUP153 GABRG3 GABRB3 NUP188 TUBGCP5 SLC45A2 HTR2C FEZ1 CDC6 TACR3 SEH1L NUP85
INS GLE1

Link: https://www.wikipathways.org/pathways/WP3998.html
